# macrophage differentiation

Organism: Homo sapiens
Source: Gene Ontology annotations
Aspect: biological process
Evidence codes: IBA biological aspect of ancestor; IDA direct assay; IEA electronic annotation; IMP mutant phenotype; ISS sequence or structural similarity; NAS non-traceable author statement; TAS traceable author statement

The process in which a relatively unspecialized monocyte acquires the specialized features of a macrophage.

Genes annotated directly (21):
- SOCS1 (suppressor of cytokine signaling 1): involved in, IMP PMID:32634427
- CD4 (CD4 molecule): involved in, IMP PMID:24942581
- IFNG (interferon gamma): involved in, IDA (results in development of M1 macrophage) PMID:30634164
- ARID3C (AT-rich interaction domain 3C): involved in, IDA PMID:38231884
- BMP4 (bone morphogenetic protein 4): involved in, IDA PMID:21149635
- CFLAR (CASP8 and FADD like apoptosis regulator): involved in, IBA
- CDC42 (cell division cycle 42): involved in, TAS PMID:11260256
- CSF2 (colony stimulating factor 2): involved in, IDA PMID:24942581
- IL31RA (interleukin 31 receptor A): involved in, NAS PMID:11877449
- NPM1 (nucleophosmin 1): involved in, IDA PMID:38231884
- CSF3 (colony stimulating factor 3): involved in, IBA
- CASP8 (caspase 8): involved in, TAS PMID:18309324; IBA
- PARP1 (poly(ADP-ribose) polymerase 1): involved in, TAS PMID:18309324
- CSF1R (colony stimulating factor 1 receptor): involved in, TAS PMID:19132917; NAS PMID:22153499
- LIF (LIF interleukin 6 family cytokine): involved in, TAS PMID:3143918
- CSF1 (colony stimulating factor 1): involved in, NAS PMID:22153499; TAS PMID:2460758
- IGHE (immunoglobulin heavy constant epsilon): involved in, IDA PMID:30956175
- VEGFA (vascular endothelial growth factor A): involved in, IDA PMID:21149635
- MMP9 (matrix metallopeptidase 9): involved in, TAS PMID:2551898
- HLA-DRB1 (major histocompatibility complex, class II, DR beta 1): involved in, IDA PMID:24942581
- IL15 (interleukin 15): involved in, IDA PMID:24942581

Genes annotated directly: involved in, ISS; IEA (5):
GATA3, IL33, IL33R, SIRT1, UCP2

Complexes and other annotated entities (2):
- hsa-miR-155-5p: involved in, IMP PMID:32634427
- Macrophage colony-stimulating factor-1 receptor-ligand complex: involved in, NAS PMID:22153499

Further genes annotated to more specific terms (6):
- QKI (QKI, KH domain containing RNA binding)
- TLR2 (toll like receptor 2)
- VPS54 (VPS54 subunit of GARP complex)
- NR3C1 (nuclear receptor subfamily 3 group C member 1)
- NRROS (negative regulator of reactive oxygen species)
- APP (amyloid beta precursor protein)

Identifier: GO:0030225
Synonyms: macrophage cell differentiation
Parent terms: is a myeloid leukocyte differentiation; is a mononuclear cell differentiation
Child terms with annotated genes: microglia differentiation (6)
